Compounds and their targets, Probes & Drugs
Organism: Homo sapiens

PROTAC BRAF-V600E degrader-1: CRBN (cellular pActivity 5.82); BRAF (biochemical pActivity 8.66; cellular pActivity 7.9)
BJG-03-033-1: CRBN (cellular pActivity 5.83)
EM12-SO2-C: CRBN (cellular pActivity 5.86)
PD141993: CRBN (cellular pActivity 5.87)
Pmd-PEG6-BI: CRBN (cellular pActivity 5.93); BRAF (cellular pActivity 7.06)
IRC-1: CRBN (cellular pActivity 5.94); BTK (cellular pActivity 7.7)
PD142003: CRBN (cellular pActivity 5.95)
PD173236: CRBN (cellular pActivity 5.96); JAK2 (cellular pActivity 5.96)
Pmd-PEG8-BI: CRBN (cellular pActivity 5.97); BRAF (cellular pActivity 7.21)
PD155354: CRBN (cellular pActivity 5.97); IRAK4 (cellular pActivity 7.72)
PD155260: CRBN (cellular pActivity 5.99); BTK (cellular pActivity 8.18)
PD155360: CRBN (cellular pActivity 5.99); IRAK4 (cellular pActivity 7.06)
PD155366: CRBN (cellular pActivity 5.99); IRAK4 (cellular pActivity 8.3)
BJG-03-081: CRBN (cellular pActivity 6.0)
JMF4583: CRBN (cellular pActivity 6.0)
Pmd-1C-PEG3-1C-2C-BI: CRBN (cellular pActivity 6.0); BRAF (cellular pActivity 7.04)
P4B: CRBN (cellular pActivity 6.05); BRAF (degrader; biochemical pActivity 7.86; cellular pActivity 7.92)
PD155352: CRBN (cellular pActivity 6.05); IRAK4 (cellular pActivity 7.74)
PD237897: CRBN (cellular pActivity 6.06)
P5B: CRBN (cellular pActivity 6.07); BRAF (cellular pActivity 7.38)
CPD-2743: CRBN (cellular pActivity 6.09)
PD155362: CRBN (cellular pActivity 6.11); IRAK4 (cellular pActivity 7.44)
PD141998: CRBN (cellular pActivity 6.12)
PD142007: CRBN (cellular pActivity 6.12)
BJG-03-097: CRBN (cellular pActivity 6.13)
PD173235: CRBN (cellular pActivity 6.14); JAK2 (cellular pActivity 6.14)
PD141994: CRBN (cellular pActivity 6.16)
BJG-03-033-2: CRBN (cellular pActivity 6.18)
PD215296: CRBN (cellular pActivity 6.21); HDAC8 (cellular pActivity 6.21)
PD238986: CRBN (cellular pActivity 6.22); CSNK1A1 (cellular pActivity 6.22); IKZF1 (cellular pActivity 7.46)
JMF4560: CRBN (cellular pActivity 6.23)
BJG-02-158: CRBN (cellular pActivity 6.24)
PD142002: CRBN (cellular pActivity 6.24)
PD238705: CRBN (cellular pActivity 6.31); CSNK1A1 (cellular pActivity 6.31)
BJG-02-160: CRBN (cellular pActivity 6.33)
EM12-SO2Im(4-Me): CRBN (cellular pActivity 6.34)
BJG-02-164: CRBN (cellular pActivity 6.36)
PD141997: CRBN (cellular pActivity 6.38)
PD215795: CRBN (cellular pActivity 6.4); GPX4 (cellular pActivity 6.4)
TD-760: CRBN (cellular pActivity 6.43)
